ZNF780B (zinc finger protein 780B)
Homo sapiens, ChEA3 tissue library, upper GI

Content: genes co-expressed with the factor in samples of this tissue

Co-expressed genes (300):
RPL7AP65 RP11-467J12.3 SLC4A1APP2 VN1R80P PAIP1P1 RP1-228P16.7 RP11-326C3.16 PPIAP6 GGN RAC1P4 ZSWIM5P2 RP11-158M2.6 AC010150.1 OR10AA1P MTCYBP3 GAPDHP44 NPM1P13 RP11-578F21.1 AC004938.5 KLHL14 RP11-1281K21.10 RP1-190J20.2 CTD-2063L20.1 PCP2 CATSPERE
POM121L1P AP000281.1 SOX17 RPL30P11 MRPL49P1 POTEH BBOX1 ENAM HTR1E NMNAT2 FCRL1 CFAP144P1 ACVR1C AC012671.2 FAM153A RPS20P24 PPIAL4A RP11-306I1.1 CH17-39B16.1 POTEB3 RP11-404O13.4 RPS10P20 RPL18AP3 RP11-420H19.3 IVD
RP11-241F15.10 PLCH1 RP3-347M6.1 NBPF13P AC018892.9 RP11-347C18.1 HIGD2B BTG3P1 CRYBB3 TNFRSF25 FGF9 FAM238B ARHGAP30 RPS4XP23 BDH1 C19orf25 CACNA2D3 ZNF175 RP11-120J4.1 CERT1 CCDC200 SMIM30 RTCA MTND2P16 PRSS54
SLC27A3 ZSCAN18 SPMIP4 FTLP10 FAM120B CIMIP5 PDGFD DALRD3 MMGT1 IGF2 ZWILCH HERPUD2 PCDHGB9P ANKRD53 AP000354.2 NAGK CELA2A KIAA0319L KIAA1755 TECPR2 SLC25A16 AP000275.65 SMYD5 BCORL1 HAPLN1
ADCY8 FAM185BP RP5-966M1.6 TRMT10A C16orf86 RNF180 SFRP2 LRRC37A7P TEKT4P2 AC010677.5 POLE4 MYOCD MNX1 ENTREP1 RP3-455J7.3 TMEM89 TUBE1 NUP62CL PRDM10 ACTR6 MPZL1 NUDCD3 NUDT16 FOXH1 ZFP91-CNTF
RP11-552E4.3 FBXO42 ATP6AP1 GSTM4 RPS4XP1 NDUFAF5 C11orf98 GLUD1P2 DGCR6 MAP3K19 KHDC1L SPON1 ZNF320 ROR1 AL136097.1 AC011380.8 NUDT13 SP5 CAPN12 CBR4 PFN1P8 FAM106A WNT5B IQCJ ZNF841
PRTG ZNF155 KCNQ3 OR10A5 WSB1 RP11-503N18.5 GLP1R USP26 SHTN1 RPL30P5 POFUT4 RP11-781E19.1 BTF3L4 TMED8 PKHD1 CYCSP52 ZNF345 CTB-47B11.1 AC018463.5 UNC5C N4BP3 PGAP3 GPC4 TCF7L1 AC008072.1
VPS26BP1 HMGB1P9 DRC10 CDK20 LTBP3 TAF7L ZXDC CTSO EID2 CHRNA6 PCDHB11 GRID2 RYK AC113404.1 MOG PHTF2 TNNT3 FGFR3 RP11-296A18.5 LRRC37A9P SEMA3E RP11-3B12.4 DNAJC28 EML3 MICU3
HORMAD1 TRAF5 RABGAP1 ZIC1 GRIP1 SIRPA ILDR1 TCF24 SLC35E2B IRF7 CEP68 TSC22D2 UQCC5 NAB1 PRAMEF14 GLIPR2 ZSCAN10 NRN1 MCPH1 BMP8A CLTA ELF2 NUDT8 RNF121 CAT
HIGD1B DTNB RBM24 ZNF558 CEP70 NPC1 RPS23P10 SNX9 ANAPC4 FAM8A1 TMCC1 ADM2 RP1L1 ITGA8 WAC TRPV4 IMP3 PROCA1 ZNF717 ZNF440 FUT8 GNL1 WDR97 TMEM126B FBXL15
ARHGEF19 ABHD18 PAQR8 ATP2A1 IPMK MYO19 CMAS PLA2G4B NPM1P39 RPL39P28 RP11-203I2.2 WTIP GOLGA8R ZNF878 CACFD1 TRPM1 RP11-130L8.3 TRIM68 POLR3G IKZF4 MCF2L LA16C-431H6.6 AIM2 CHD9 MRGBP
TMEM161A TRNT1 INPP4A ERAP2 AL353662.1 KCTD8 RPL32P26 CHID1 PDILT COL21A1 TAF13 TGM2 RPL10P3 ARL3 MUSTN1 ECPAS HOXA5 MACO1 HAUS7 IGSF9 AC073900.4 NFXL1 CRIPAK MARCHF9 GEMIN7
